Highly expressed in Endothelial cell arterial
Rattus norvegicus, miEAA, Cellular miRNAome Highly expressed mature

microRNAs (13):
rno-miR-27a-3p, rno-miR-22-3p, rno-miR-126a-3p, rno-miR-126a-5p, rno-let-7f-5p, rno-let-7c-5p, rno-miR-30a-5p, rno-miR-100-5p, rno-miR-21-5p, rno-miR-92a-3p, rno-miR-10a-5p, rno-miR-99b-5p, rno-miR-222-3p
